# LAUROGUADINE

Organism: Homo sapiens
Source: Harmonizome dataset DGIdb Drug Targets 2026
Set type: drug
Association: protein-drug associations by data aggregation and curation
Measurement: association by data aggregation

Genes (28):
MAPKAPK3, CAMK1, CDC42BPA, MAPKAPK2, CHUK, PRKCZ, PAK1, DAPK3, PRKCG, STK3, LIMK1, PRKD2, RPS6KA3, IRAK4, PRKCD, AKT2, RPS6KB1, BLK, ROCK1, PIM1, ROCK2, ERBB4, NTRK2, AKT1, CDK1,
JAK3, CDK2, JAK2

Link: https://dgidb.org/results?searchType=drug&searchTerms=LAUROGUADINE
